# clinicopathologic

Organism: Homo sapiens
Source: Harmonizome dataset GeneRIF Biological Term Annotations
Set type: biological term
Association: gene-biological term associations from literature-supported statements describing functions of genes
Measurement: association by literature curation

Genes (126):
IGF1, BIRC3, MDM2, ITGA3, ERBB2, GADD45A, CD276, CDKN1B, PKP1, CLDN7, TARDBP, CD24, MAML2, SPINK1, BMI1, NKX3-1, PER3, CCL2, SPP1, MLH1, RET, MIR34A, PDGFRA, HMGB1, ATF1,
ELK1, MIR93, MIR17, AKAP10, CREB1, SKP2, BIRC5, LGMN, TP53, DKK3, EPCAM, SDHB, BCL2, PIM1, ITGAV, CARM1, CRTC1, FOXM1, HRAS, KRAS, FUS, PTGS2, ESR1, IDH1, MALT1,
ALK, NOD2, GATA3, HOXA9, ESR2, C9orf72, CCND3, FABP5, CTTN, SOD2, KIT, OCLN, MIR21, MIR221, MYC, SOX4, CD44, MTOR, SNCG, MIR18A, SMAD4, NKX2-1, NEK7, EFEMP1, KLK11,
PTGS1, WNT1, ITGB3, USP6, CTNND1, MME, SRC, CTNNB1, VEGFA, MIR145, PIM3, ZEB1, EGFR, CDH1, PTTG1, USP22, ANG, EWSR1, IGF1R, PRNP, HIF1A, ROR2, TERT, CA9, MIR96,
SOD1, PCNA, CDK6, HUS1, PLK1, CDKN2A, ARID1A, BRAF, FGFR4, WNT5A, LGALS1, ZNF148, HOXD3, CCNA2, VWF, CCND1, CDKN1A, CAPS, AFP, C3, TP53BP1, TSC1, CCR5, STAT1, MIR19A,
HYLS1
